Organism: Dictyostelium discoideum
Source: Gene Ontology annotations
Aspect: molecular function
Evidence codes: IEA electronic annotation

Genes annotated directly (1):
- DDB_G0291450 (hypothetical protein): enables, IEA

GO term: terpene synthase activity
Catalysis of the formation of cyclic terpenes through the cyclization of linear terpenes (e.g. isopentenyl-PP, geranyl-PP, farnesyl-PP and geranylgeranyl-PP) containing varying numbers of isoprene units.
Identifier: GO:0010333
Parent terms: is a carbon-oxygen lyase activity, acting on phosphates
